MP_ABNORMAL_PEYER_S_PATCH_FOLLICLE_MORPHOLOGY
Mus musculus, MSigDB 2026.2.Mm, Mammalian Phenotype Ontology

any structural anomaly of the area of the Peyer's patch normally occupied by B cells

Exact source: MP:0002389

Members (29):
- Bcl3 (B cell leukemia/lymphoma 3)
- Aicda (activation-induced cytidine deaminase)
- Igkc (immunoglobulin kappa constant)
- Tnf (tumor necrosis factor)
- Cyld (CYLD lysine 63 deubiquitinase)
- Wipf1 (WAS/WASL interacting protein family, member 1)
- Ccr6 (C-C motif chemokine receptor 6)
- Nkx2-3 (NK2 homeobox 3)
- Ccr7 (C-C motif chemokine receptor 7)
- Nfkb1 (nuclear factor of kappa light polypeptide gene enhancer in B cells 1, p105)
- Stk4 (serine/threonine kinase 4)
- Icos (inducible T cell co-stimulator)
- Bcl6 (B cell leukemia/lymphoma 6)
- Pik3cd (phosphatidylinositol-4,5-bisphosphate 3-kinase catalytic subunit delta)
- Car6
- Tnfrsf13b (tumor necrosis factor receptor superfamily, member 13b)
- Pou2af1 (POU domain, class 2, associating factor 1)
- Fgl2 (fibrinogen-like protein 2)
- Prkcz (protein kinase C, zeta)
- Agr2 (anterior gradient 2)
- Nfkb2 (nuclear factor of kappa light polypeptide gene enhancer in B cells 2, p49/p100)
- Ptpn22 (protein tyrosine phosphatase, non-receptor type 22 (lymphoid))
- Tgfb1 (transforming growth factor, beta 1)
- Cacnb4 (calcium channel, voltage-dependent, beta 4 subunit)
- Foxn1 (forkhead box N1)
- Itgb7 (integrin beta 7)
- Tnfrsf1a (tumor necrosis factor receptor superfamily, member 1a)
- Mir155 (microRNA 155)
- Prkcd (protein kinase C, delta)
